Organism: Mus musculus
Source: Gene Ontology annotations
Aspect: molecular function
Evidence codes: IDA direct assay; IEA electronic annotation; ISO sequence orthology

Genes annotated directly (2):
- Slc47a2 (solute carrier family 47, member 2): enables, IDA PMID:17715386; ISO
- Slc47a1 (solute carrier family 47, member 1): enables, IDA PMID:16641166; ISO; IEA

GO term: polyspecific organic cation:proton antiporter activity
Enables the transfer of various organic cations in exchange for a proton, according to the reaction: H+(out) + organic cation(in) = H+(in) + organic cation(out). The transported substrates are usually toxic molecules, drugs and xenobiotics.
Identifier: GO:0140968
Parent terms: is a proton transmembrane transporter activity; is a antiporter activity
